Gene list: ovarian germ cell cancer
Species: Homo sapiens
Database: Harmonizome dataset DISEASES Text-mining Gene-Disease Association Evidence Scores
Description: An ovarian cancer that originates in the germ (egg) cells of the ovary. (Human Disease Ontology, DOID_2156)
Set type: disease
Association: gene-disease associations from automated text-mining of biomedical literature
Measurement: association by text-mining

Genes (63):
TG, AFP, NKX2-1, SLAMF6, SALL4, ENO2, GPC3, KRT7, CALB2, KPNA2, NECTIN2, ALPP, LNPEP, ALPG, ALPL, RET, TSHR, HOXB7, PSG9, TFPI2, PTHLH, INHA, POU5F1, CD226, CSH1,
MSX2, LGALS3, SYP, CSH2, CALCA, AVPR2, KRT20, BRCA1, SLC26A4, GFAP, CHGA, DICER1, PYY, PGR, ANXA2, WT1, FANCD2, SRY, HRAS, MLANA, CD276, PTPN22, KRT19, NRAS, BRCA2,
CDX2, GAST, PRL, FGFR2, B3GAT1, SOX2, KRAS, KIT, CD34, GSTA1, KRT5, MUC2, ESR1
